GO term: proteasome localization
Species: Candida albicans SC5314
Database: Gene Ontology annotations
Description: Any process in which the proteasome is transported to, or maintained in, a specific location.
Identifier: GO:0031144
Synonyms: establishment and maintenance of proteasome localization; proteasome localisation
Parent terms: is a protein-containing complex localization
Aspect: biological process
Evidence codes: IBA biological aspect of ancestor

Genes annotated directly (1):
- CAALFM_C109840CA (uncharacterized protein): involved in, IBA
